Curated Gene Ontology annotations of one organism
Evidence codes: EXP inferred from experiment

glutathione transferase activity (molecular function, GO:0004364)
- hpm2 (Glutathione S-transferase hmp2): enables, EXP PMID:18567690

Organism: Hypomyces subiculosus
